Organism: Mus musculus (genes given as human orthologs)
Source: Harmonizome dataset MPO Gene-Phenotype Associations
Set type: phenotype
Association: gene-phenotype associations from phenotyping studies of knockout mice
Measurement: association by various assays depending on phenotype

Genes (52):
- AR (androgen receptor)
- LEP (leptin)
- ARX (aristaless related homeobox)
- BCO2 (beta-carotene oxygenase 2)
- GNRH1 (gonadotropin releasing hormone 1)
- STX2 (syntaxin 2)
- GHR (growth hormone receptor)
- PRLR (prolactin receptor)
- AHR (aryl hydrocarbon receptor)
- SULT1E1 (sulfotransferase family 1E member 1)
- LHCGR (luteinizing hormone/choriogonadotropin receptor)
- GNRHR (gonadotropin releasing hormone receptor)
- NR5A2 (nuclear receptor subfamily 5 group A member 2)
- GAL (galanin and GMAP prepropeptide)
- STAR (steroidogenic acute regulatory protein)
- PTCH1 (patched 1)
- LHB (luteinizing hormone subunit beta)
- NKX3-1 (NK3 homeobox 1)
- GPRC6A (G protein-coupled receptor class C group 6 member A)
- FKBP4 (FKBP prolyl isomerase 4)
- RLN1 (relaxin 1)
- BCL2L2 (BCL2 like 2)
- PRL (prolactin)
- WHRN (whirlin)
- PLAG1 (PLAG1 zinc finger)
- VGF (VGF nerve growth factor inducible)
- ADRA1B (adrenoceptor alpha 1B)
- CYP19A1 (cytochrome P450 family 19 subfamily A member 1)
- LHX3 (LIM homeobox 3)
- CHST8 (carbohydrate sulfotransferase 8)
- VIP (vasoactive intestinal peptide)
- SRD5A2 (steroid 5 alpha-reductase 2)
- HOXA13 (homeobox A13)
- CDKN1A (cyclin dependent kinase inhibitor 1A)
- LASP1 (LIM and SH3 protein 1)
- PSAP (prosaposin)
- DNAJA1 (DnaJ heat shock protein family (Hsp40) member A1)
- AKAP9 (A-kinase anchoring protein 9)
- PTH2 (parathyroid hormone 2)
- ATXN2 (ataxin 2)
- BMAL1 (basic helix-loop-helix ARNT like 1)
- FSHR (follicle stimulating hormone receptor)
- MARK2 (microtubule affinity regulating kinase 2)
- GDF7 (growth differentiation factor 7)
- AFF4 (ALF transcription elongation factor 4)
- SAFB (scaffold attachment factor B)
- CGA (glycoprotein hormones, alpha polypeptide)
- EGR1 (early growth response 1)
- CXCR2 (C-X-C motif chemokine receptor 2)
- BGLAP (bone gamma-carboxyglutamate protein)
- KISS1R (KISS1 receptor)
- KISS1 (KiSS-1 metastasis suppressor)

Gene list: abnormal seminal vesicle size
anomaly in the size of one or both of the two folded, sac shaped, glands that is a diverticulum of the ductus deferens (Mammalian Phenotype Ontology, MP_0004907)
Link: http://www.informatics.jax.org/searches/Phat.cgi?id=MP:0004907
